Organism: Mus musculus
Source: Rat Genome Database disease ontology annotations
Evidence codes: IAGP association of genotype and phenotype; IDA direct assay; IEP expression pattern; IMP mutant phenotype; ISO sequence orthology

Genes annotated directly (56):
- Cbs (cystathionine beta-synthase): susceptibility, ISO PMID:27198213
- Mir709 (microRNA 709): treatment, IEP PMID:28123381
- Cd40lg (CD40 ligand): severity, IMP PMID:11485931
- Fcgr2b (Fc receptor, IgG, low affinity IIb): IAGP from MouseDO; ISO from CTD | susceptibility, ISO from OMIM
- Mirlet7c-1 (microRNA let7c-1): treatment, IEP PMID:28123381
- Il21 (interleukin 21): exacerbates, IMP PMID:25763578
- Cd40 (CD40 antigen): severity, IMP PMID:11485931
- Ephb3 (Eph receptor B3): ISO PMID:25784101
- Pklr (pyruvate kinase liver and red blood cell): IAGP from MouseDO | susceptibility, IAGP PMID:14595440; ISO PMID:20377593
- Gypa (glycophorin A): ISO from CTD; ISO from OMIM
- Tslp (thymic stromal lymphopoietin): IEP PMID:28955823
- Il1rl1 (interleukin 1 receptor-like 1): IMP PMID:28359899
- Cd163 (CD163 antigen): exacerbates, ISO PMID:22290142 | severity, ISO PMID:18632918
- Slc4a1 (solute carrier family 4 (anion exchanger), member 1): ISO from CTD; ISO from OMIM; ISO from ClinVar PMID:10745622
- Procr (protein C receptor, endothelial): disease progression, ISO PMID:27671831
- Ackr1 (atypical chemokine receptor 1): ISO from CTD; ISO from OMIM; ISO from ClinVar PMID:25741868
- Hbb-b1 (hemoglobin, beta adult major chain): ISO from CTD; ISO from OMIM; ISO from ClinVar PMID:10203101; 2 more | resistance, ISO PMID:11001883
- Epha2 (Eph receptor A2): ISO from CTD PMID:26612952
- Ephb2 (Eph receptor B2): IEP PMID:25784101
- Icam1 (intercellular adhesion molecule 1): IAGP from MouseDO; ISO from CTD; ISO from ClinVar PMID:25741868 | susceptibility, ISO from OMIM
- Ephb6 (Eph receptor B6): IEP PMID:25784101
- Tbx21 (T-box 21): ISO PMID:19338000
- Tnf (tumor necrosis factor): ISO from CTD; ISO from ClinVar PMID:12759288 | susceptibility, ISO from OMIM; ISO PMID:10369255
- Cd1d1 (CD1d1 antigen): ameliorates, IMP PMID:12938235 | exacerbates, IMP PMID:24703850
- Slc19a1 (solute carrier family 19 (folate transporter), member 1): ISO PMID:27198213
- Spp1 (secreted phosphoprotein 1): IDA PMID:16552072
- Kir3dl1 (killer cell immunoglobulin-like receptor, three domains, long cytoplasmic tail, 1): severity, ISO PMID:21889618
- Ncr3-ps (natural cytotoxicity triggering receptor 3, pseudogene): ISO from CTD; ISO from ClinVar | susceptibility, ISO from OMIM
- Cd36 (CD36 molecule): ISO from CTD; ISO from OMIM; ISO from ClinVar PMID:25741868
- Mirlet7a-1 (microRNA let7a-1): treatment, IEP PMID:28123381
- Fcgr3 (Fc receptor, IgG, low affinity III): ISO PMID:19965803
- Mki67 (antigen identified by monoclonal antibody Ki 67): IDA PMID:21931708
- Ctla4 (cytotoxic T-lymphocyte-associated protein 4): disease progression, ISO PMID:28892065 | treatment, IMP PMID:28892065
- Gypc (glycophorin C): ISO from CTD; ISO from OMIM; ISO from ClinVar PMID:25741868
- Trem1 (triggering receptor expressed on myeloid cells 1): severity, ISO PMID:27671831
- Apoe (apolipoprotein E): ISO PMID:24116184
- Mir142 (microRNA 142): treatment, IEP PMID:28123381
- Cd68 (CD68 antigen): ISO from CTD PMID:26216124
- Cish (cytokine inducible SH2-containing protein): ISO from CTD | susceptibility, ISO from OMIM
- Mir122 (microRNA 122): treatment, IEP PMID:28123381
- Ace (angiotensin I converting enzyme): severity, IMP PMID:31234939
- Il27 (interleukin 27): IMP PMID:24522137 | ameliorates, IMP PMID:26968425
- Tirap (toll-interleukin 1 receptor (TIR) domain-containing adaptor protein): ISO from OMIM; ISO from CTD PMID:17322885; ISO from ClinVar PMID:25741868
- Abcb1a (ATP-binding cassette, sub-family B member 1A): ISO PMID:19331170 | susceptibility, ISO PMID:28422980 | treatment, ISO PMID:17015054; ISO PMID:28934955
- G6pdx (glucose-6-phosphate dehydrogenase X-linked): ISO from CTD; ISO from OMIM; ISO from ClinVar PMID:10571945; 1 more | severity, ISO PMID:24615128 | susceptibility, ISO PMID:25015414
- Hbb-b2 (hemoglobin, beta adult minor chain): resistance, ISO PMID:11001883
- Nos2 (nitric oxide synthase 2, inducible): ISO from CTD; ISO from OMIM; ISO from ClinVar PMID:25741868
- Il33 (interleukin 33): IEP PMID:28359899
- Scn8a (sodium channel, voltage-gated, type VIII, alpha): ISO from ClinVar PMID:25741868
- Mir669n (microRNA 669n): treatment, IEP PMID:28123381
- Ltbr (lymphotoxin B receptor): ISO from CTD PMID:15788153
- Crp (C-reactive protein, pentraxin-related): ISO from CTD PMID:8730300
- Foxp3 (forkhead box P3): ISO PMID:19338000 | disease progression, ISO PMID:16169501
- Aicda (activation-induced cytidine deaminase): IEP PMID:27980783
- Hp (haptoglobin): ISO from CTD PMID:16597321
- Prf1 (perforin 1 (pore forming protein)): IMP PMID:21525386

Genes annotated directly: IAGP from MouseDO (4):
Aqp4, Ifng, Ank1, Hmox1

Genes annotated directly: ISO from ClinVar (6):
- Kitl (kit ligand)
- Arsi (arylsulfatase i)
- Cfap276 (cilia and flagella associated protein 276)
- Spatc1l (spermatogenesis and centriole associated 1 like)
- Myh10 (myosin, heavy polypeptide 10, non-muscle)
- Nme3 (NME/NM23 nucleoside diphosphate kinase 3)

Further genes annotated to more specific terms (24):
- Ccl4 (C-C motif chemokine ligand 4)
- Prkaa2 (protein kinase, AMP-activated, alpha 2 catalytic subunit)
- Cast (calpastatin)
- Bsg (basigin)
- Clec11a (C-type lectin domain family 11, member a)
- Mir146 (microRNA 146)
- Nrg1 (neuregulin 1)
- Il13 (interleukin 13)
- Adamts13 (ADAM metallopeptidase with thrombospondin type 1 motif 13)
- Pik3cg (phosphatidylinositol-4,5-bisphosphate 3-kinase catalytic subunit gamma)
- Mbl2 (mannose-binding lectin (protein C) 2)
- Ace2 (angiotensin converting enzyme 2)
- Lta (lymphotoxin A)
- Abo (ABO, alpha 1-3-N-acetylgalactosaminyltransferase and alpha 1-3-galactosyltransferase)
- Fcgr4 (Fc receptor, IgG, low affinity IV)
- Jak3 (Janus kinase 3)
- Tnfrsf1b (tumor necrosis factor receptor superfamily, member 1b)
- Cyp2c38 (cytochrome P450, family 2, subfamily c, polypeptide 38)
- Gstp1 (glutathione S-transferase, pi 1)
- Clec12a (C-type lectin domain family 12, member a)
- Fas (Fas cell surface death receptor)
- H2-Ab1 (histocompatibility 2, class II antigen A, beta 1)
- Il10 (interleukin 10)
- Tlr9 (toll-like receptor 9)

Disease: malaria
A parasitic protozoa infectious disease characterized as a vector-borne infectious disease caused by the presence of protozoan parasites of the genus Plasmodium in the red blood cells, transmitted from an infected to an uninfected individual by the bite of anopheline mosquitoes, and characterized by periodic attacks of chills and fever that coincide with mass destruction of blood cells and the release of toxic substances by the parasite at the end of each reproductive cycle.
Identifier: DOID:12365
Synonyms: ICAM1-RELATED CONDITION; induced malaria; MALS; marsh fever; NCR3-RELATED CONDITION; NOS2-RELATED CONDITION
Parent terms: is a parasitic infectious disease; is a parasitic protozoa infectious disease
Child terms with annotated genes: Plasmodium vivax malaria (2); Plasmodium falciparum malaria (19); cerebral malaria (13); Malarial Anemia (3)
